Transcription factor: THAP3 (THAP domain containing 3)
Species: Homo sapiens
Database: ChEA3 tissue library, ovary
Content: genes co-expressed with the factor in samples of this tissue

Co-expressed genes (300):
HRAS, ATP5F1D, WDR18, TIMM13, TRAF2, TMEM250, SSNA1, MBD3, ATAD3A, MZT2A, AP2S1, HSPBP1, IFRD2, ADRM1, SORBS3, RNF126, CISD3, FPGS, POLR2L, TAF10, AURKAIP1, TWF2, BRMS1, DOHH, SF3A2,
BAX, CTU1, RP11-616M22.9, CCDC124, DYNC2I2, NPRL3, CDK11B, TWIST2, BTBD2, SDF4, UBALD1, FAM174C, RABL6, CLTB, EMP3, SLX1A, C19orf25, LSM7, NOSIP, ABHD17A, DAPK3, MRPL12, MRPL4, RABAC1, MRPS12,
THOP1, IL17RC, EGFL7, NOC4L, ZNF787, ARHGDIA, TSPAN4, DVL1, PPAN, PRELID1, G6PC3, PAXX, BOP1, MTG1, DPM2, HAGHL, TMEM115, CPTP, TMEM256-PLSCR3, OGFR, NUDC, SCO2, NELFB, DPP7, SURF6,
SRM, SAC3D1, SIRT6, TAF6L, UQCC3, WDR54, TEDC1, LRRC45, ADAT3, SCAMP4, ZNF668, MZT2B, SLC25A1, CLMB, YJU2, MRPS34, DUS3L, GFER, SCAND1, PUSL1, NPDC1, FBXW5, TUT1, COMTD1, POLR2E,
ENG, DNLZ, NICOL1, MRPS2, PPP4C, TSSC4, NDUFS6, FAAP20, IRF3, NCLN, PDF, CD320, MAP2K2, RAC3, SPOUT1, H2AX, PNPLA2, RPUSD3, UQCR11, METRN, MRM1, NCAPH2, GTF3C5, TSR3, TRABD,
SLC39A3, GPS1, STRA13, ZMYND19, REEP4, RRP1, SLX9, DMAP1, RP4-654H19.2, POLR3H, TLE5, FDX2, RANGAP1, NKX2-8, MTFP1, ARPC5L, ZNRD2, CTD-2369P2.12, TMEM161A, PITX1, REXO4, MRPL23, CIB1, TRMU, C1orf122,
MXD3, TMEM238, ARRDC1, ABHD14A, ORAI1, MED24, BOLA2B, PERM1, URM1, MLST8, COMT, ZNF444, PTGES2, RBM14, GPR137, DDX54, NCBP2AS2, PYY2, CLPP, LMNA, SAPCD2P4, LMF2, PPP1R37, RNPEPL1, ARFGAP1,
CDC42EP2, DMAC2, SGTA, MAD1L1, SELENOO, BOLA2, ZNF574, NHERF2, ZBTB17, RP11-498M14.2, PGP, RUVBL2, PHLDA2, EXOSC4, FAM110A, C1orf159, PRR7, NTMT1, GRAMD4P5, INAFM1, RP11-192H23.4, GALK1, ENDOG, MED16, TEAD4,
RPS15P5, ANAPC2, GMEB2, ACOT7, SART1, SLC25A10, ELP6, LSM10, GRWD1, EIPR1, HEXIM2, HAUS7, METTL26, UBXN6, ZNF593, PKMYT1, GAS2L1, ELK1P1, NT5C, POLR2F, GADD45GIP1, TRMT2A, RP11-564C4.4, SSU72, AMH,
RBM42, TGFBR3L, CDC34, LIME1, RPS19BP1, NOC2L, ZNHIT2, KRTAP23-1, PRMT1, SNAPC2, NUBP2, RIN3, ENKD1, CENPM, CD151, BATF3, E2F1, CHID1, DDX49, MRPL55, DNPH1, TIMM44, RNF19BPX, PWWP2B, FAM197Y4,
SLC19A1, PCSK1N, VPS51, NAA80, SLC39A13, LRFN4, PGAM4, RPUSD4, MYG1, CTB-50L17.10, RP4-583P15.15, SOCS1, HGH1, CYP46A4P, MCAT, MTND5P34, MIOX, XRCC3, GPS2, PRR23A, NDUFV1, ATOX1, TRMT61A, ERI3, FOXRED1,
SCAF1, SWI5, NUDT1, INTS11, PAM16, THAP11, DEAF1, WRAP53, OXCT2, USF2, RP5-862K6.4, NSMF, CTC-280C13.1, ARFRP1, PHPT1, PRPF31, LPCAT4, OGFOD3, STUB1, PRSS57, POLD1, RPLP2, B3GALT6, NT5DC2, GIT1
